Organism: Homo sapiens
Source: miEAA, miRTarBase mature

microRNAs (19):
hsa-miR-1-3p, hsa-miR-124-3p, hsa-miR-1271-3p, hsa-miR-206, hsa-miR-223-5p, hsa-miR-297, hsa-miR-30a-5p, hsa-miR-455-5p, hsa-miR-4709-5p, hsa-miR-511-3p, hsa-miR-550a-3-5p, hsa-miR-550a-5p, hsa-miR-550b-2-5p, hsa-miR-567, hsa-miR-613, hsa-miR-6778-3p, hsa-miR-6791-3p, hsa-miR-6829-3p, hsa-miR-6836-3p

microRNA set: NT5C1B
